Gene list: Hip
Species: Homo sapiens
Database: Enrichr library Jensen TISSUES
Set type: genes or proteins expressed in a tissue or cell type
Resource: http://tissues.jensenlab.org/

Genes (107):
TNFRSF11B, LYPLAL1, GALNT3, ZNF592, ATP12A, AKR1C1, APOA1, ALB, SIK1, CRP, TRIM47, IGF1, RETN, GDF5, IL1B, ADIRF, PSMD8, LAX1, GHRL, MRAP, ASPN, TRAPPC2B, NAMPT, F3, TMEM79,
BRD4, KLHDC2, FTO, SLC51A, GC, TNFSF11, ZBTB40, FRZB, RPL29, ETV3, COMP, PROS1, IL6, ADIPOQ, CYP27A1, SEMA4B, ADRB3, F10, GRB14, MTHFR, INS, WDFY2, TBXAS1, COL9A3, RPL24,
PRF1, APOB, B2M, PTH, A1BG, BGLAP, ATP4A, SAMHD1, PES1, CALCA, ZDHHC2, RHAG, IBSP, SOST, MARK3, HCK, LPA, SMUG1, ELOVL6, VWF, TNF, SMU1, HHAT, F2, RPL34,
BMP2, LEP, COL1A1, SULT2A1, IGFBP1, COL2A1, SERPINC1, XYLT2, SHBG, ACP5, SEM1, F7, PHF20, CTSK, EPO, INSIG2, AMIGO2, ACAN, RBP4, IGFBP3, DKK1, ASPSCR1, SERPINE1, COL9A2, ESR1,
MRPL49, LRP5, TKTL1, ZMYM2, VDR, NOTCH1, TNFRSF1B
